# Anorectal Malformations

Organism: Homo sapiens
Source: DisGeNET, all sources
Class: Anatomical Abnormality

Score 0.3 or more (41):
- GLI3 (GLI family zinc finger 3)
- CDX1 (caudal type homeobox 1)
- EDNRB (endothelin receptor type B)
- MNX1 (motor neuron and pancreas homeobox 1)
- CDH18 (cadherin 18)
- CDK8 (cyclin dependent kinase 8)
- CTNND2 (catenin delta 2)
- FANCB (FA complementation group B)
- FOXF1 (forkhead box F1)
- JAK2 (Janus kinase 2)
- MYCN (MYCN proto-oncogene, bHLH transcription factor)
- SGCD (sarcoglycan delta)
- SOX4 (SRY-box transcription factor 4)
- STIM1 (stromal interaction molecule 1)
- TLR1 (toll like receptor 1)
- ZIC3 (Zic family zinc finger 3)
- CASK (calcium/calmodulin dependent serine protein kinase)
- TBC1D4 (TBC1 domain family member 4)
- MED12 (mediator complex subunit 12)
- NLGN1 (neuroligin 1)
- FNBP1 (formin binding protein 1)
- MPRIP (myosin phosphatase Rho interacting protein)
- DKK4 (dickkopf Wnt signaling pathway inhibitor 4)
- INTU (inturned planar cell polarity protein)
- DESI2 (desumoylating isopeptidase 2)
- WDPCP (WD repeat containing planar cell polarity effector)
- TNNI3K (TNNI3 interacting kinase)
- ECSIT (ECSIT signaling integrator)
- SOX6 (SRY-box transcription factor 6)
- TTC7A (tetratricopeptide repeat domain 7A)
- SIL1 (SIL1 nucleotide exchange factor)
- HHIP (hedgehog interacting protein)
- PROK1 (prokineticin 1)
- EAF1 (ELL associated factor 1)
- FAM110B (family with sequence similarity 110 member B)
- CCNQ (cyclin Q)
- RCSD1 (RCSD domain containing 1)
- AMOTL1 (angiomotin like 1)
- TTLL9 (tubulin tyrosine ligase like 9)
- LCA5 (lebercilin LCA5)
- RFX6 (regulatory factor X6)

Score 0.1 to 0.3 (19):
BMP4, FGFR2, SHH, HOXA13, HOXD13, CHN1, DKC1, PARN, TERC, TERT, MAFB, TINF2, RTEL1, WRAP53, NOP10, NHP2, USB1, CTC1, COL25A1

Score below 0.1, mostly text-mined (52):
GLI2 BCL2 CTNNB1 RARA WIF1 PIGV WNT3A EFNB2 ELAVL4 ENO2 FGF9 FGF10 FOXD4 GLI1 KIT SMAD1 MSX2 MTHFR MYC NEUROD2 P2RY2 PCSK5 PDGFRA PTCH1 RET
RPE65 RPLP1 RPS18 S100A1 S100B TP53 UVRAG MKKS CDC45 TP63 TBX4 AKR1A1 CKAP4 DKK1 UBR4 RPL13A FOXD3 NUFIP2 EBF2 MYH14 ARMC9 FREM1 LHFPL5 MIR125B2 MIR92A2
MIR99A MIR342

UMLS: C3495676
